# D-serine catabolic process

Organism: Xenopus tropicalis
Source: Gene Ontology annotations
Aspect: biological process
Evidence codes: IBA biological aspect of ancestor

The chemical reactions and pathways resulting in the breakdown of D-serine.

Genes annotated directly (1):
- dao (D-amino-acid oxidase): involved in, IBA

Identifier: GO:0036088
Synonyms: D-serine breakdown; D-serine catabolism; D-serine degradation
Parent terms: is a D-amino acid catabolic process
